GO term: ubiquitin-like modifier activating enzyme activity
Species: Schizosaccharomyces pombe
Database: Gene Ontology annotations
Description: Catalysis of the activation of small proteins, such as ubiquitin or ubiquitin-like proteins, through the formation of an ATP-dependent high-energy thiolester bond.
Identifier: GO:0008641
Parent terms: is a ligase activity, forming carbon-sulfur bonds; is a catalytic activity, acting on a protein; is a ATP-dependent activity
Child terms with annotated genes: ubiquitin activating enzyme activity (1); Atg12 activating enzyme activity (1); Atg8 activating enzyme activity (1); NEDD8 activating enzyme activity (2); SUMO activating enzyme activity (3); URM1 activating enzyme activity (1)
Aspect: molecular function
Evidence codes: IEA electronic annotation

Genes annotated directly: enables, IEA (8):
atg7, rad31, tcd1, uba1, uba2, uba3, uba42, uba5

Further genes annotated to more specific terms (1):
- hus5 (small ubiquitin-like modifier-conjugating enzyme Hus5)
